# familial expansile osteolysis

Organism: Homo sapiens
Source: GenCC gene-disease validity submissions

Genes (1):
- TNFRSF11A (TNF receptor superfamily member 11a): moderate (autosomal dominant, Ambry Genetics); supportive (autosomal dominant, Orphanet) PMID:10615125

Identifier: MONDO:0008275
